regulation of mRNA stability involved in response to stress
Homo sapiens, Gene Ontology annotations

Any process that modulates the propensity of mRNA molecules to degradation that is part of a change in state or activity of a cell as a result of an exogenous disturbance.

Identifier: GO:0010610
Parent terms: is a regulation of mRNA stability; part of cellular response to stress
Aspect: biological process
Evidence codes: IMP mutant phenotype

Genes annotated directly (1):
- IGF2BP1 (insulin like growth factor 2 mRNA binding protein 1): involved in, IMP PMID:17101699
